Oxyopes takobius: curated Gene Ontology annotations
Source: UniProt-GOA
Evidence codes: EXP inferred from experiment; IDA direct assay; ISS sequence or structural similarity

defense response to Gram-negative bacterium (biological process, GO:0050829)
- F8J4S0 (Oxyopinin-4a): involved in, IDA PMID:21933345

defense response to Gram-positive bacterium (biological process, GO:0050830)
- F8J4S0: involved in, IDA PMID:21933345

hemolysis in another organism (biological process, GO:0044179)
- F8J4S0: involved in, IDA PMID:21933345

extracellular region (cellular component, GO:0005576)
- P86717 (Spiderine-1b): located in, ISS
- P83288 (Omega-oxotoxin-Ot1a): located in, EXP PMID:11976325
- P86716 (Spiderine-1a): located in, EXP PMID:24118933
- F8J4S0: located in, IDA PMID:21933345
- P86719 (Spiderine-2b): located in, ISS
- P86718 (Spiderine-2a): located in, EXP PMID:24118933

toxin activity (molecular function, GO:0090729)
- F8J4S0: enables, IDA PMID:21933345
